# Pml (promyelocytic leukemia)

Organism: Mus musculus
Source: ChIP-Atlas target genes
Method: ChIP-seq peaks within 1 kb of the transcription start site, averaged over public experiments; at most 1,000 genes are listed

Genes ranked by mean peak score (1000):
Sfi1, Fyco1, Zbtb21, Dnpep, Qtgal, Hmgcs1, Sp1, Tbl2, Rab5b, Sdf4, B3galt6, Khsrp, Narf, Smarca5, Tmem267, Erdr1x, Dynlt2a2, Dynlt2a3, Copz1, Get1, AW549877, Slc35e2, Esyt2, Fbxo11, Ints7,
Dtl, Adnp2, Lztfl1, Kctd9, Cdca2, Tcte3, Ermardl1, Ermardl2, Sacm1l, Ppp2r5a, Zfp78, Gm32856, Ilf3, Gm20939, Ubxn6, Hdgfl2, Carm1, Desi2, Gm45871, Birc6, Nnt, Nr1d2, Gsk3b, Gm3739, Tef,
Brpf1, 9430015G10Rik, Caprin2, Relb, Grk5, Cuta, Atf7, Ccdc9, Vps26c, Nmt2, Csnk1g2, Arhgap12, Msh3, Dhfr, Sde2, Pa2g4, Mpp7, Ppm1b, P4hb, Smg1, Mthfr, Clcn6, Gm21814, Ptprs, Camta1,
Rps6ka5, Opn3, Gpbp1, Higd1a, Cnot3, Selenof, Hs2st1, Lrpprc, Zfp729a, Tsga10, Pip4p1, Map3k12, Nipsnap2, Uvrag, Syt14, Mknk2, Srd5a1, Nsun2, Slc27a1, Stag3, Nub1, Gpc2, Ogfod3, Hexd, Evi5l,
Nadk, Kbtbd3, Aasdhppt, Slc25a28, Oard1, Nfya, Zfp1006, Arl15, Sugct, Mplkip, Cnnm2, Eif5a, Usp53, Pcmtd1, Ep400, Rps29, Vapa, Cdk4, Clcn4, Avl9, Aspscr1, Vkorc1l1, Lactb2, Sp4, Tarbp2,
Lin52, Aldh6a1, Plag1, Zbtb35, Abhd17b, 1110059E24Rik, Ap2a1, Zcwpw2, Azi2, Mtrf1l, Lars2, Ube2d3, Resf1, Gm2237, Zmym6, Ubac2, Rap2a, Eif5, Cic, Hdac4, Pcx, Baiap2l1, Mib2, Osbp, Rab40c,
Limk1, Zc3h4, Srgap2, Map3k3, Stmn3, Sarnp, Ormdl2, Map4, Hspa8, Arhgap35, Atp5mc1, 2610042L04Rik, Tom1, Brf1, Kat6b, Garem1, Fbxo27, Faf1, Slc25a42, Ankhd1, Hif1a, Prkar1b, Dnaaf5, Tpr, Odr4,
Rfx1, Dtwd2, Rapgef1, Stt3a, Tox4, Tbcd, Rab2b, Gls, Tmx3, Tmem42, 2010315B03Rik, Napepld, Katnb1, Wipi1, Pds5b, Ppp1r10, Mrps18b, Usp22, Nt5dc3, Ube4b, Nbeal1, Fbrs, Kdm4b, Rxylt1, Pou2f1,
Zc3h10, Tsnaxip1, Ranbp10, Pja2, Fchsd2, Trmt10a, Mttp, Fam72a, Zbtb5, Ensa, Sgo1, Ubtd1, Mms19, Zfyve16, Mpc2, Dcaf6, Rab8a, Ralbp1, Hnrnpa1, Cbx5, Stmn1, Usp5, Cdca3, Stip1, Dennd6b,
Mfsd8, Dnajc13, LOC114841036, Fkbp2, Sfxn4, Tomm20, Fbxo5, Ano10, Uspl1, Map2k2, Hmgn1, Rfc3, Ap3m1, Adk, Fcho2, Zfp444, Itsn1, Cryzl1, Morc2a, Tcta, Rhoa, G3bp1, Por, Hip1, Asmt,
N4bp2l2, Itgb1, Lonp1, Catsperd, LTO1, Bicd1, Maz, Brat1, Zfp367, Gatad2b, Ncapg2, Suco, Tomm40, Serf2, Myl12a, Prdx3, Hsph1, Ptp4a1, Usp9x, Cdk11b, Tedc1, Mphosph9, Abtb1, Mtrfr, Wdfy2,
Cdca7l, Stag1, Ermard, Usp20, Rhpn2, BC005624, Stat3, Rbm15, Mettl4, Spring1, Rnft2, Sptlc2, Mypop, C2cd2, Sgtb, Nln, Cacul1, Trp53bp2, Hagh, Fahd1, Dact3, Tle4, Uqcrq, Ptpn2, Cr1l,
Plekhf2, Fn3krp, Rbm48, Pex1, Napa, Cul3, Phf20, H2az1, Sin3a, Rab5a, Kdg4, Mlst8, Dstn, Cdk2, Nabp1, Shoc2, Bbip1, H2az2, Kpnb1, Hapstr1, Rock1, Acaa1a, Atp5mc2, Rita1, Ddx54,
Dhrs13, Pard6b, Psmd3, Phf10, Leng8, Gm3752, Paip2b, Ipo5, Setd3, Ccnk, Add3, Gmeb2, Ints6, Senp8, Myo9a, Gm3667, Tomt, Lamtor1, Nop14, Grk4, Dctn4, Tmem123, Exd1, Chp1, Nim1k,
Zbtb39, Leprot, Ggps1, Arid4b, Thrap3, Tcaim, Hspbp1, Ankrd12, Srsf11, Myh10, Ints13, Fgfr1op2, Chd8, Tpmt, Oser1, Kdm1b, Ciart, Mbd4, Ift122, Pnp, Dcaf11, Pdhb, Asph, Arl2, Rnf5,
Smdt1, Acat2, Fam76b, Cep57, Dusp7, Edem3, Rad23b, Rcbtb1, Sdccag8, Cep170, Tmem60, Phtf2, Zfpm1, Cdk20, Usp37, Pih1d1, Cnot9, Aldh16a1, Utp18, Mbtd1, Tbc1d17, Akt1s1, Rab40b, Rbx1, Hnrnpc,
Mxd4, Zdhhc3, Exosc7, Ubxn4, Laptm4a, Flvcr1, Chaf1b, Cetn3, Morf4l2, Hoxc13, Mast3, Sec11c, Exosc8, Alg5, Rassf8, Rab39a, Tmem170, Abhd11, Glce, Banp, Pfn4, A130010J15Rik, Septin2, Hdlbp, Idi1,
Hmgb1, Mlh1, Epm2aip1, Cpeb4, Lnpep, Arhgap17, Pdia4, Mpzl1, Nabp2, Prdm10, Vps36, Kdm3a, Myrf, Mob3a, Kmt5c, Izumo4, Rab10, Adgrv1, Impact, Setd5, Tfb1m, Rrm2b, Ubp1, Smad7, Odf2,
Urgcp, Rpp38, Per2, Dnajc16, Man2a2, Igsf9, Zfp787, Cltc, Dyrk1a, B230307C23Rik, Polr3k, Gatad2a, Xpnpep3, St13, Mbd3, Crocc, Ska2, Prr11, Cand1, Cactin, Adss, Acadm, Rtn4, Rpl37, Snx12,
Fzr1, Eef2kmt, L3hypdh, Jkamp, Depdc1a, Ccdc126, Rprd2, Rps19, Cnpy2, Ppme1, C2cd3, Zfp341, Hsd17b12, Atp6v1h, Immt, Amn1, Tubb4b, Ctdp1, Coa7, Hook2, Raly, Syncrip, Serpini1, Pdcd10, Sesn1,
Cep57l1, Fbrsl1, Ten1, Acox1, Tesmin, Vdac2, Mtrex, Dhx29, Crem, Mesd, Zranb3, R3hdm1, Asah1, Rab1a, Samd4b, Xpo1, Slc61a1, Esrra, Dock9, Sertad2, Cmtr2, U2surp, Gins2, Derl1, Ripk2,
Ttc9c, Hnrnpul2, Rab4b, Ppat, Paics, Oga, Ndel1, Katnal1, Lsm14b, Angel1, Adnp, Nutf2, Ergic3, 6430550D23Rik, Me2, Slbp, Dgka, Adprs, Tfb2m, Cnst, Zfp868, Opa3, Jup, Fdxacb1, Cfap68,
Dop1b, Garnl3, Avpi1, Smurf1, Pkm, Nudt9, Cyth2, Aktip, Nucleolin, Cdk19, Prdx1, Stxbp5l, Prkdc, Mcm4, Ccnyl1, 1700030J22Rik, Ppp1cb, Nlk, Manf, Oxnad1, Dph3, Saysd1, Nagk, Stk38l, Cnpy3,
Atp1b3, Ankrd11, Dmxl1, Canx, Srrm2, Amz2, Wdr45b, Taf9, Rad17, Mtmr4, Hbp1, Crip2, Ak6, Homer1, Calr, Reep6, Pcsk4, Ttc3, Rragc, Pigp, Polr3g, Mblac2, Zswim9, Zfp869, Lig1,
Zranb2, Hlcs, Ahctf1, Srek1, Nphp3, Npat, Atm, Poln, Haus3, Unk, Zzz3, Ascc1, Anapc16, Tbc1d10b, Mylpf, Aph1b, Tpst2, Tnrc6c, Nktr, Mphosph6, Xpot, Cdv3, Ywhaq, Slc25a30, Sertad3,
Rnf13, Map3k14, Btrc, Slc35a5, Hccs, Gm15246, Atg3, Pik3r3, Dusp10, 1700056E22Rik, Smg7, Nalcn, Eprs1, Cyhr1, Cry1, Micu1, Tssc4, Mtdh, Rabif, Prdm15, Hspa14, Cdnf, Paip1, Kpna3, Mynn,
Arid4a, Rcor3, Bcas3, Kctd7, Fhip1b, Gmfg, Bbs10, Polr1d, Lnx2, Pusl1, Gcsh, Acap3, Ctcf, Zbtb18, Cecr2, Taf6l, Cap1, Rnf44, Ptrhd1, Cenpo, Vcl, Eif4b, Ints9, Hmbox1, Cep43,
Vps4a, Ddx59, Camsap1, Zfp319, Usb1, Mmaa, Ttll5, Lrch4, Erg28, Adam10, Zfp97, Ttk, Tmem143, Syngr4, Ski, Trim41, Pcnx4, Mapk9, Limd1, Tm2d2, Srp9, Adam9, Eif3a, Cdk2ap2, Tada3,
Dnajb1, Arpc4, Armc5, Zfp696, Ptp4a2, Qtrt2, Ccdc191, Prkaca, Mapk7, Fnip2, Ppp2r5c, Grk6, Nlgn2, Ercc6l2, Scaf8, Tomm40l, Pop7, Apoa2, Alkbh7, Klf11, Bloc1s1, Trip13, Brd9, Add1, Med21,
Capn7, Abcf2, Zfc3h1, Thap2, Synm, Snrpa, BC024978, Zfp142, Bcs1l, Sspn, Pbld2, Hnrnph3, Hmgb2, Zkscan5, Tmem131, Slc5a6, Klf16, Atraid, Kdm3b, Utp25, Ddx50, Myo10, Fasn, Washc2, Rnf14,
Fn3k, Tspan17, Tom1l2, Pan2, Drc3, Trappc2b, Cln8, Cse1l, Slain2, Nap1l4, Kif15, 1110059G10Rik, Acss2, Ppfia3, Dnajc11, B3galnt2, Prrc2a, Plpp1, Csf2ra, BC005537, Zfyve1, Ezh2, Aco1, Ppp6r3, Calm3,
Hexb, Kansl1, Osbpl1a, Cdkn2d, 4930447C04Rik, Rab11b, Ptpn4, Brwd1, Bcl10, Slc6a20a, Nfatc3, Stub1, Pkd1, Smarcd2, Smad2, Thoc1, Slc39a3, Ndufs8, Ctsb, Cep55, Arrdc2, Agrn, Zdhhc5, Tomm70a, Cd63,
Bptf, Esyt1, Hint3, Zfand3, Cacybp, Fubp3, Tiprl, Psmg2, Cep76, Ogdh, 1700102P08Rik, Maged2, Cep85, Arhgef17, Rgl1, Cd55, Mxd1, Zpbp, Mien1, Ubap2, Gpsm2, Atxn7l2, Utp15, Tlk2, Rogdi,
Kdm4a, Hsd17b7, Ankra2, Rragb, Ddx5, Cep95, Peak1, Hmg20a, Smndc1, Abhd18, Prkcsh, Naa16, Odad3, Vamp4, Ttc41, Pigf, Cript, Pip4k2c, Ostm1, Kifc2, Ggnbp2, Ap1s2, Wasf1, Myd88, Isca1,
Cdc40, Zfp960, Fam168a, Siah1b, Msh2, Gorasp2, Wdhd1, Socs4, Tagap1, Mex3c, Glrx5, Ankrd50, Cdc42bpb, Hps1, Ttc13, Inpp4a, Arv1, Pabpc1, Mier1, Lrp1, Coq7, Prkcz, Stx6, Atp6v1e1, Slc39a10,
Cyb561d1, Rheb, Lyrm1, Dennd5b, Dcun1d3, Chgb, Tmem129, Tacc3, G3bp2, Bsg, Ppdpf, Dynlt1b, Zfp143, Jund, Hspa2, Matcap1, Shroom2, Zbed4, 6430548M08Rik, Cdkl2, Atp11b, Ubap2l, Ppp2r1a, Pgap2, Nup98,
Ltap1, Suz12, Spata13, Nup62, Il4i1b, Atf5, Pnisr, Pknox1, Ube3d, Tcerg1, Bcap31, Abcd1, Gk, Skap2, Ice1, Xkr6, Ube2j2, Tspyl2, Klf10, Cep70, Zfp433, Gm32687, Ell2, Pdlim5, Gm38396,
Eaf2, H2bc22, H2ac22, Fer, M6pr, Actb, Wtap, Sod2, Hnrnpul1, Ythdf3, Trim23, Trappc13, Shld3, Ell, Arpc5, Mcoln1, Phyhipl, St3gal5, Gm46430, Med11, Imp4, Vma22, Zfp438, Gm13285, Arf2,
Farp2, Bex3, Npc2, Isca2, Trp53inp1, Ergic2, Ermp1, Heatr3, Slc4a8, Metrnl, Cystm1, Asf1b, Wdr47, Afg2a, Pdap1, Nudt6, Fus, Bud31, Ncoa2, Skic3, Smpd3, Rnf7, B3glct, Arsk, Susd6,
Jpt2, Zfp654, Tent2, Dag1, Cggbp1, Pfkfb3, Nck1, Gm10406, Dennd6a, Tuft1, Wdr62, Nfat5, Zfp318, Pcbp2, Acin1, 1700123O20Rik, Spin1, Tmem256, Spryd7, Gnl3l, Upf2, Rspry1, Psme3ip1, Park7, Smg9
